Organism: Homo sapiens
Source: Harmonizome dataset GAD Gene-Disease Associations
Set type: disease
Association: gene-disease associations curated from genetic association studies
Measurement: genetic association by data aggregation from genome-wide association and other genetic association studies

Genes (5):
- IGF1 (insulin like growth factor 1)
- MTHFR (methylenetetrahydrofolate reductase)
- TGFB1 (transforming growth factor beta 1)
- TNF (tumor necrosis factor)
- VEGFA (vascular endothelial growth factor A)

Set: bronchopulmonary dysplasia;
Bronchopulmonary dysplasia is a chronic respiratory disease that results from complications related to lung injury during the treatment of respiratory distress syndrome in low-birth-weight premature infants or from abnormal lung development in older infants. Clinical signs are tachypnea, tachycardia and signs of respiratory distress such as intercostal recession, grunting and nasal flaring. (Orphanet Rare Disease Ontology, Orphanet_70589)
